# TSC2

Organism: Homo sapiens
Source: miEAA, NPInter mature

microRNAs (6):
hsa-miR-362-5p hsa-miR-4458 hsa-miR-4500 hsa-miR-450a-1-3p hsa-miR-542-3p hsa-miR-744-3p
